CPD (Homo sapiens): relations recorded in curated interaction databases

CPD interacts with AATF (IntAct/BioGRID) [PMID 21988832]; ACE2 (BioGRID) [PMID 34709727]; ANKFY1 (BioGRID) [PMID 34079125]; ANPEP (BioGRID) [PMID 34709727]; AP1M1 (IntAct/BioGRID) [PMID 28514442, 33961781]; AP2B1 (BioGRID) [PMID 34079125]; APEX1 (BioGRID) [PMID 28986522]; ARF6 (BioGRID) [PMID 34079125]; ASB17 (BioGRID) [PMID 24337577]; ATG12 (BioGRID) [PMID 34079125]; ATG9A (BioGRID) [PMID 34369648]; ATP2A1 (BioGRID) [PMID 34079125]; ATP4A (BioGRID) [PMID 17255364]; B3GAT1 (BioGRID) [PMID 34079125]; BET1 (IntAct/BioGRID) [PMID 29568061]; BSG (BioGRID) [PMID 34709727]; C9orf78 (BioGRID) [PMID 35241646]; CANX (IntAct/BioGRID) [PMID 29568061, 35271311]; CAV1 (BioGRID) [PMID 34079125]; CCDC6 (BioGRID) [PMID 35384245]; CD1B (BioGRID) [PMID 26186194]; CD247 (IntAct) [PMID 24502978]; CD81 (IntAct) [PMID 32900848]; CDC42 (BioGRID) [PMID 31871319]; CFTR (IntAct) [PMID 36012204].
CPD interacts with CLDN4 (BioGRID) [PMID 36237976]; CLEC4D (BioGRID) [PMID 34709727]; CLEC4E (BioGRID) [PMID 34709727]; COX8A (BioGRID) [PMID 34079125]; CRLF2 (BioGRID) [PMID 33961781]; CSF1R (IntAct/BioGRID) [PMID 35384245]; CTSL (BioGRID) [PMID 34709727]; CTSS (BioGRID) [PMID 34709727]; CXADR (BioGRID) [PMID 34079125]; DDR2 (IntAct/BioGRID) [PMID 35384245]; DEFA1 (IntAct/BioGRID) [PMID 28514442, 33961781]; DEFA1B (IntAct/BioGRID) [PMID 28514442, 33961781]; DERL1 (BioGRID) [PMID 34079125]; DIRAS3 (BioGRID) [PMID 34079125]; DISC1 (IntAct) [PMID 31413325]; DNAJC1 (BioGRID) [PMID 33957083]; DNAJC25 (BioGRID) [PMID 33957083]; DNAJC5 (BioGRID) [PMID 33957083]; DPP4 (BioGRID) [PMID 34709727]; EBAG9 (BioGRID) [PMID 34079125]; ECPAS (BioGRID) [PMID 20682791]; ELAVL1 (BioGRID) [PMID 19322201]; ELOVL5 (BioGRID) [PMID 34079125]; EPHA2 (IntAct/BioGRID) [PMID 35384245]; EPHA4 (IntAct/BioGRID) [PMID 35384245].
CPD interacts with EPHA5 (IntAct/BioGRID) [PMID 35384245]; EPHA7 (IntAct/BioGRID) [PMID 35384245]; ERGIC2 (BioGRID) [PMID 34079125]; FBXO2 (BioGRID) [PMID 33961781]; FBXO6 (BioGRID) [PMID 22268729]; FGFR1 (IntAct/BioGRID) [PMID 35384245]; FGFR2 (IntAct/BioGRID) [PMID 35384245]; FHIP2A (IntAct/BioGRID) [PMID 34882091]; FHIP2B (IntAct/BioGRID) [PMID 34882091]; FOXK2 (IntAct/BioGRID) [PMID 28514442]; FURIN (BioGRID) [PMID 34709727]; GAK (BioGRID) [PMID 33957083]; GAST (BioGRID) [PMID 33961781]; GJA1 (BioGRID) [PMID 34079125]; GJD3 (BioGRID) [PMID 34079125]; GOLGA1 (BioGRID) [PMID 34079125]; HNRNPL (BioGRID) [PMID 28611215]; HOOK3 (BioGRID) [PMID 28718761]; HSCB (IntAct/BioGRID) [PMID 28380382]; HSD17B11 (BioGRID) [PMID 34079125]; HSD3B7 (BioGRID) [PMID 34079125]; IFITM1 (BioGRID) [PMID 34709727]; IFITM3 (BioGRID) [PMID 34709727]; IFNA21 (BioGRID) [PMID 33961781]; IGF1R (IntAct/BioGRID) [PMID 35384245].
CPD interacts with IL1R2 (BioGRID) [PMID 33961781]; IMMP2L (IntAct/BioGRID) [PMID 31617661]; INSR (IntAct/BioGRID) [PMID 35384245]; ITFG1 (BioGRID) [PMID 25437307]; KIF23 (BioGRID) [PMID 31586073]; KRAS (IntAct/BioGRID) [PMID 30194290, 30639242, 34079125]; LAMP1 (IntAct/BioGRID) [PMID 29568061, 34079125]; LAMP2 (BioGRID) [PMID 34079125]; LAMP3 (BioGRID) [PMID 34079125]; LAMTOR1 (BioGRID) [PMID 34079125]; LGALS1 (BioGRID) [PMID 33961781]; LGR4 (BioGRID) [PMID 24639526]; LMAN1 (BioGRID) [PMID 34079125]; LMBR1L (BioGRID) [PMID 31073040]; LRRC59 (BioGRID) [PMID 34079125]; MARCKS (BioGRID) [PMID 34079125]; MET (IntAct/BioGRID) [PMID 35384245]; MTG2 (BioGRID) [PMID 32877691]; NHLRC3 (BioGRID) [PMID 33961781]; NRAS (IntAct/BioGRID) [PMID 30194290, 30639242]; NRP1 (BioGRID) [PMID 34709727]; NTRK1 (BioGRID) [PMID 25921289]; NTRK3 (IntAct/BioGRID) [PMID 35384245]; OCLN (BioGRID) [PMID 34079125]; OTULINL (BioGRID) [PMID 31056421].
CPD interacts with PCM1 (BioGRID) [PMID 35384245]; PDGFRB (IntAct/BioGRID) [PMID 35384245]; PLGRKT (IntAct) [PMID 29568061]; PLIN3 (BioGRID) [PMID 10829017]; POMK (IntAct/BioGRID) [PMID 32707033]; PPM1H (IntAct/BioGRID) [PMID 27880917]; PRTN3 (BioGRID) [PMID 33961781]; PTPRO (BioGRID) [PMID 28675297]; PTRH2 (BioGRID) [PMID 29568061]; RAB11A (BioGRID) [PMID 34079125]; RAB2A (BioGRID) [PMID 34079125]; RAB35 (BioGRID) [PMID 34079125]; RAB3B (BioGRID) [PMID 34079125]; RAB4A (BioGRID) [PMID 34079125]; RAB5A (BioGRID) [PMID 34079125]; RAB5C (BioGRID) [PMID 34079125]; RAB7A (BioGRID) [PMID 34432599]; RAB9A (IntAct/BioGRID) [PMID 29568061, 34079125]; RAC1 (BioGRID) [PMID 31871319]; RAC2 (BioGRID) [PMID 31871319]; RAC3 (BioGRID) [PMID 31871319]; RAD18 (BioGRID) [PMID 22902628]; RET (IntAct/BioGRID) [PMID 35384245]; RHOA (BioGRID) [PMID 31871319]; RHOB (BioGRID) [PMID 31871319, 34079125].
CPD interacts with RHOC (BioGRID) [PMID 31871319]; RHOD (BioGRID) [PMID 31871319]; RHOF (BioGRID) [PMID 31871319]; RHOG (BioGRID) [PMID 31871319]; RHOH (BioGRID) [PMID 31871319]; RHOU (BioGRID) [PMID 31871319]; RND1 (BioGRID) [PMID 31871319]; RND2 (BioGRID) [PMID 31871319]; RND3 (BioGRID) [PMID 31871319]; RNF4 (BioGRID) [PMID 29180619]; RNF43 (BioGRID) [PMID 34702444]; RPN1 (BioGRID) [PMID 34079125]; RPN2 (BioGRID) [PMID 34079125]; RPS6KA2 (BioGRID) [PMID 31678930]; RYK (IntAct/BioGRID) [PMID 33961781, 35384245]; SEC61B (BioGRID) [PMID 34079125]; SEC62 (BioGRID) [PMID 34079125]; SMAD4 (BioGRID) [PMID 31932471]; ST7 (BioGRID) [PMID 29395067]; STIM1 (BioGRID) [PMID 34079125]; STX4 (BioGRID) [PMID 34079125]; STX6 (BioGRID) [PMID 34079125]; STX7 (BioGRID) [PMID 34079125]; STYK1 (IntAct/BioGRID) [PMID 35384245]; SYNE3 (BioGRID) [PMID 34079125].
CPD interacts with TACSTD2 (BioGRID) [PMID 33961781]; TCF3 (BioGRID) [PMID 22354994]; TENT5C (BioGRID) [PMID 32963011]; TFRC (BioGRID) [PMID 34709727]; TGOLN2 (IntAct/BioGRID) [PMID 29568061, 35696571]; TIFAB (IntAct) [PMID 32101751]; TMEM106B (BioGRID) [PMID 33545068]; TMEM17 (IntAct/BioGRID) [PMID 26638075]; TMEM216 (IntAct/BioGRID) [PMID 26638075]; TMPRSS11B (BioGRID) [PMID 34709727]; TMPRSS2 (BioGRID) [PMID 34709727]; TMT1A (BioGRID) [PMID 34079125]; TNF (IntAct/BioGRID) [PMID 26186194, 28514442, 33961781]; TRIM67 (BioGRID) [PMID 36215168]; TYRO3 (IntAct/BioGRID) [PMID 35384245]; UBL4A (BioGRID) [PMID 23246001]; UFSP2 (IntAct/BioGRID) [PMID 28514442, 33961781]; VIRMA (BioGRID) [PMID 29507755]; ZFPL1 (BioGRID) [PMID 34079125]; ZRANB1 (BioGRID) [PMID 35944360].